ZNF506 (zinc finger protein 506)
Homo sapiens, ChEA3 tissue library, hematopoietic

Content: genes co-expressed with the factor in samples of this tissue

Co-expressed genes (300):
ATP6V0CP2, AC007899.3, NALCN, NBR2, NFYA, SHISAL2A, P2RX5-TAX1BP3, HERC2P8, SSTR2, PNPT1P2, HERC2P5, PCDHA4, SPIRE2, CA5A, DIPK2B, ZNF474, ZNF519, MOBP, MARVELD3, PCDHB1, RP11-709A23.2, FGFR2, ZNF785, CACNA1A, C2orf92,
ADAMTSL3, RP11-286N22.8, CAPS, AC016712.1, CYSLTR1, HSD17B13, HAP1, TLCD2, KCNJ6, BCAS4, TCF23, GCNT3, TSLIG3C, RIMS2, SAG, PRKN, CDKL5, ADAMTS4, ZNF527, MGAT4C, MYCBPAP, DENND2C, AC156455.2, SLC14A2, DACT3,
SCN3B, ONECUT3, HSPA4L, KCNE4, SCRG1, HAMP, CFAP74, ZNF382, XIAP, HINFP, PLA2G4C, RBFOX3, ZBTB8B, MYH7B, CHST5, C16orf95, CYP4F11, FBXO48, PDE4C, ARHGAP28, ZFP42, TRABD2A, CA6, RBM22P2, OPRD1,
DNAH3, HCAR1, SLC44A3-AS1, C5AR2, ADGRF1, WDPCP, SH2D3A, CCDC30, PLPP2, TSPAN10, ZNF713, KCNH6, IGHV5-78, GLB1L3, IGHVII-30-43, PSPN, SOX13, GSDMB, TACC2, GRAMD4P3, LRRC74B, NR1I3, SYNPO2L, SCIN, NKAP,
TMEM169, KCNB1, DSG3, AS3MT, CTC-559E9.6, MYO15A, RNF207, ZNF264, GFOD2, ARHGEF4, DAPK2, FBLIM1, ZNF556, DENND2A, ZBTB8A, SLC52A1, WTIP, CFAP221, RP11-111M22.2, GHR, EFCAB12, GGT6, RP11-281P11.1, FUT2, ZNF554,
CACNB3, SULT2A1, CCDC40, CEP126, ZNF843, CCR4, ZNF19, PLXDC1, RPP14, ZNF430, SLC30A2, EML1, MPLKIP, AP4S1, REXO1L1P, RPAP2, MDS2, SHISA9, C8orf34, PIGR, ATP5MGL, CYP3A43, DRAXIN, COLEC12, DDHD1,
CLCN2, TMEM120B, CCNB3P1, CNKSR3, DOCK8-AS1, ARPIN, BEND2, MOGAT3, MIPOL1, HELB, SNTG1, USHBP1, ZNF793, PKD1L2, ABCB5, FAM131A, GIPR, RP11-307A17.2, CAMK2B, INTU, NPFFR1, IYD, GJC1, SLC1A2, TRIM72,
CHST12, DMWD, C4orf36, MAS1, GTF2IRD1, SULT1B1, ANKS1B, KIAA1328, CDC20B, ABCC9, ZNF383, FRK, TTC7B, PNMA2, ZNF774, ZNF471, PDE6A, OPA3, CPT1C, RP11-156P1.2, ZFP14, BCAS1, SLITRK2, DOC2A, DNAAF1,
CHST6, MSANTD1, ATP6V0D2, PEX26, ZC3H11D, HMGB1P39, FER1L4, OR1AB1P, AC073065.3, STRA6, GEMIN6, PTGIR, GALR1, SLC1A6, FITM2, NME7, A1BG, BMPR1A, NUGGC, ZNF724, MORC4, RGS9, LGSN, TFAP4, SYNJ2BP,
MPV17L, METTL2B, RIPPLY3, OPHN1, SLC28A2, XKR9, ANKS4B, HNRNPA1P54, RP1-34L19.1, GPR157, CX3CL1, PROSER3, MRPS17P1, HMHB1, PRR27, CSPG4P12, PTPN3, TYRO3, MANSC1, RP11-58E21.1, NUDT9, GTF2IRD2, INKA2, FBXO27, KLHL26,
ACOT11, SLC36A2, FGF13, PGBD5, HSD11B1L, RP11-536C10.3, AC110926.4, LIPG, MYORG, SRGAP3, TSC1, MRLN, UGGT2, ZNF385C, RP11-484L7.1, SLC35E3, FAM227A, NANOG, ANKRD30B, PTGR2, C3orf70, WDR97, PDE7B, KCTD19, FRMPD3,
ZNF483, DISP2, LGI1, KCNG4, ZCWPW2, KB-1980E6.2, CYP2B7P, SLC6A4, RP11-382D8.5, C15orf40, TRHDE, RHBG, GDA, DNAL1, TMPRSS4, NOPCHAP1, LETM2, TMEM45A, SPATA6L, FRMPD1, AC006509.7, SYTL2, ABCA9, KPNA5, CFAP251
